Organism: Homo sapiens
Source: ChEA3 tissue library, innate immunity
Content: genes co-expressed with the factor in samples of this tissue

Co-expressed genes (300):
TRIP10, EHD1, MOB2, ARID5A, CHMP4B, ICAM1, EPOP, OGFR, SCN1B, BCL3, NANS, FPGS, TICAM1, TNIP2, ELL, SPHK1, NFKBIB, STX5, ACOX3, GPAT4, GMEB2, NFKB2, CCDC9, STAT5A, SMIM3,
SBNO2, SLC25A28, CDKN1A, CFAP99, ZGPAT, TNIP1, KMO, ETV3L, NECTIN2, TNFAIP8, SLAMF1, CCL3, BATF, GGN, ADA, SOCS1, ZNRF1, DYRK3, ANKLE2, RASL11A, RHOC, BAG1, RP11-465B22.3, RELB, SOCS3,
PTGIR, ADORA2A, TRADD, SAP30BP, WI2-1896O14.1, MAD2L1BP, TJP2, GADD45G, SLCO3A1, LRRFIP2, CTNNBL1, PPP3CC, RELA, RBM22, MAP2K3, C2orf76, CHST7, SQOR, MMP19, IL4R, RHCG, LY6K, PRR5, RP11-397E7.4, ELL2,
GADD45B, MB21D2, HPN, TMEM63B, IER3, ZFYVE28, PML, NEURL3, RILP, ADPRS, SMS, TTC4, IL1RN, MAD2L2, TNFRSF1B, KRTCAP3, HES4, PIM3, ACTN2, NAPA, LIN37, LRG1, STAT4, AP5Z1, ICAM4,
ADIRF, COXFA4L3, UBE2J2, CCM2, R3HDM4, ELMO3, C8orf76, GPR132, CDC42EP2, NFKBIE, N4BP2L1, IL10, MAMLD1, YJU2, URGCP, NINJ1, SHFL, IL15, DTX2, TSPAN33, LIMS2, LITAF, SOD2, TRMT44, PLEKHO1,
MRPS24, POMZP3, C11orf91, NFKBIA, CTD-3088G3.8, PDSS1, UBE2S, SDC4, SLCO4A1, PHF11, APOL2, PARP12, ARL8B, TRAF1, STX4, SCNN1D, ZBTB42, C18ORF21, UPP1, METRNL, INAFM1, MRGBP, VPS9D1, CDK9, BANP,
BCL2A1, GPATCH3, SBSN, CEBPD, ZBTB17, CAPSL, LACTB, SELENOO, METTL1, TNFSF9, FFAR3, THAP3, RNF31, TMEM217, CCL4, RIPK1, PLGRKT, CD40, AMPD3, CC2D1B, LENG1, RBM17, PTGES3P1, STRIP2, SLC2A6,
INSIG1, SHF, TNIP3, NOD1, RP11-234B24.6, PERM1, RND1, EMD, KIRREL2, CCDC71L, NIPAL4, SPATA2, MANBAL, ATG4D, SMTN, RP11-574K11.31, CCL3L3, CDCA4, IL19, TSLP, SPSB1, WTAP, E4F1, IKBKG, CREB3,
ITPKC, SMG9, ZNF598, FAM186B, SETP9, FBXL8, GCKR, DNAJB6, PLAUR, RABGEF1, PDRG1, RP4-583P15.15, ZNF277, TRIM25, CYRIA, PHLDA2, SLC22A1, IL15RA, RP11-134F2.8, NCS1, GBP2, TPRA1, CH507-9B2.9, PRPF3, PTX3,
APOL1, SLC41A2, HES1, SERTAD1, RNF19B, EIF1, TOM1, EGLN2, KLF9, G0S2, MICALL1, ABTB2, ZNF784, ISG20, PTPN2, DUSP2, JUNB, TSSC4, FKRP, MSC, SNN, FLVCR2, BATF2, PTPN1, ACOT9,
PPP2R2D, DYNLT1, TMEM54, DNPEP, GPRC5A, BCL2L1, MSANTD3, ZC3H12A, IL36RN, PNP, AC002398.9, AC110615.1, C1orf21, ZP3, VAV1, ARMC5, UBE2Z, SPINDOC, SAV1, TRAF3IP2, IER5, PANX1, PNRC1, DVL1, MRPL14,
GTF2B, SSTR2, PTCHD3P1, MOB3C, ARHGAP10, FZR1, YRDC, GRAMD1A, PDGFB, OSER1, C11orf68, HGS, DNAAF1, TNFRSF6B, TRIM11, XIRP1, SPTBN5, PLK3, CD274, ARFRP1, EMP3, IRF5, ETS2, SERPINB1, SMCO4

Transcription factor: HLX (H2.0 like homeobox)
